Organism: Homo sapiens
Source: Gene Ontology annotations
Aspect: biological process
Evidence codes: IBA biological aspect of ancestor; IDA direct assay; IEA electronic annotation; IMP mutant phenotype; ISS sequence or structural similarity; TAS traceable author statement

Genes annotated directly (12):
- MIR185 (microRNA 185): acts upstream of, IMP PMID:24803541
- TNFRSF21 (TNF receptor superfamily member 21): involved in, ISS; IBA; IEA
- MNDA (myeloid cell nuclear differentiation antigen): involved in, IMP PMID:17875758
- RC3H1 (ring finger and CCCH-type domains 1): involved in, ISS; IEA
- ATM (ATM serine/threonine kinase): involved in, IMP PMID:17875758
- CD300A (CD300a molecule): involved in, IMP PMID:21482706
- CTLA4 (cytotoxic T-lymphocyte associated protein 4): involved in, IMP PMID:17875758
- FCGR2B (Fc gamma receptor IIb): involved in, TAS PMID:26683154
- CDKN2A (cyclin dependent kinase inhibitor 2A): involved in, ISS
- IL10 (interleukin 10): acts upstream of or within, IDA PMID:9184696
- TYROBP (transmembrane immune signaling adaptor TYROBP): involved in, IMP PMID:21727189; IBA; IEA
- TNFRSF13B (TNF receptor superfamily member 13B): involved in, IBA

GO term: negative regulation of B cell proliferation
Any process that stops, prevents or reduces the rate or extent of B cell proliferation.
Identifier: GO:0030889
Synonyms: down regulation of B cell proliferation; down-regulation of B cell proliferation; downregulation of B cell proliferation; negative regulation of B lymphocyte proliferation; negative regulation of B-cell proliferation; negative regulation of B-lymphocyte proliferation
Parent terms: is a regulation of B cell proliferation; is a negative regulation of lymphocyte proliferation; is a negative regulation of B cell activation
Regulates: negatively regulates B cell proliferation
